positive regulation of blood pressure
Mus musculus, Gene Ontology annotations

Any process in which the force of blood traveling through the circulatory system is increased.

Identifier: GO:0045777
Synonyms: up regulation of blood pressure; up-regulation of blood pressure; upregulation of blood pressure
Parent terms: is a regulation of blood pressure
Child terms with annotated genes: positive regulation of systemic arterial blood pressure (27); positive regulation of blood pressure by epinephrine-norepinephrine (8)
Aspect: biological process
Evidence codes: IBA biological aspect of ancestor; IDA direct assay; IEA electronic annotation; IGI genetic interaction; IMP mutant phenotype; ISO sequence orthology; ISS sequence or structural similarity

Genes annotated directly (13):
- Or51e2 (olfactory receptor family 51 subfamily E member 2): involved in, IMP PMID:23401498
- Tbxa2r (thromboxane A2 receptor): involved in, IBA; ISO; IEA
- Grip2 (glutamate receptor interacting protein 2): acts upstream of or within, IMP PMID:23117660
- Tac2 (tachykinin 2): involved in, IBA; ISO
- Cartpt (CART prepropeptide): involved in, ISS; IEA; ISO
- Adh5 (alcohol dehydrogenase 5 (class III), chi polypeptide): acts upstream of or within, IMP PMID:14980227
- Glp1r (glucagon-like peptide 1 receptor): involved in, IDA PMID:21810595; IBA; ISO; IEA
- Qrfp (pyroglutamylated RFamide peptide): involved in, IDA PMID:16648250
- Id2 (inhibitor of DNA binding 2): involved in, IMP PMID:18474814
- Ren2 (renin 2 tandem duplication of Ren1): acts upstream of or within, IDA PMID:19307186
- Npff (neuropeptide FF-amide peptide precursor): involved in, IBA; ISO; IEA
- Oxtr (oxytocin receptor): acts upstream of or within, IGI with Drd5 PMID:12486173
- Agtr1a (angiotensin II receptor, type 1a): acts upstream of or within, IDA PMID:12486173; IMP PMID:12486173; IGI with Drd3 PMID:9691085 | involved in, ISO; IEA

Genes annotated directly: involved in, ISO (12):
- F11r (F11 receptor)
- Ace (angiotensin I converting enzyme)
- Ephx2 (epoxide hydrolase 2, cytoplasmic)
- Cnr1 (cannabinoid receptor 1)
- Crhr2 (corticotropin releasing hormone receptor 2)
- Adra2b (adrenergic receptor, alpha 2b)
- Agtr1b (angiotensin II receptor, type 1b)
- Lnpep (leucyl/cystinyl aminopeptidase)
- Ncf2 (neutrophil cytosolic factor 2)
- Agt (angiotensinogen)
- Atp5pf (ATP synthase peripheral stalk subunit F6)
- Uts2r (urotensin 2 receptor)

Genes annotated directly: involved in, ISO; IEA (8):
- Adora1 (adenosine A1 receptor)
- Avpr1a (arginine vasopressin receptor 1A)
- Avpr2 (arginine vasopressin receptor 2)
- Cyba (cytochrome b-245, alpha polypeptide)
- Oxt (oxytocin)
- Tacr1 (tachykinin receptor 1)
- Tacr3 (tachykinin receptor 3)
- Uts2 (urotensin 2)

Further genes annotated to more specific terms (26):
- Camk2n1 (calcium/calmodulin-dependent protein kinase II inhibitor 1)
- Chrna7 (cholinergic receptor, nicotinic, alpha polypeptide 7)
- Adrb2 (adrenergic receptor, beta 2)
- Ace3 (angiotensin I converting enzyme 3)
- Tpm1 (tropomyosin 1, alpha)
- Cyp2j5 (cytochrome P450, family 2, subfamily j, polypeptide 5)
- Adra1a (adrenergic receptor, alpha 1a)
- Adra1d (adrenergic receptor, alpha 1d)
- Drd5 (dopamine receptor D5)
- Eng (endoglin)
- Spx (spexin hormone)
- Adrb1 (adrenergic receptor, beta 1)
- Rhoa (ras homolog family member A)
- Manf (mesencephalic astrocyte-derived neurotrophic factor)
- Nmu (neuromedin U)
- Rrad (Ras-related associated with diabetes)
- Adra1b (adrenergic receptor, alpha 1b)
- Hsd11b2 (hydroxysteroid 11-beta dehydrogenase 2)
- G6pdx (glucose-6-phosphate dehydrogenase X-linked)
- Nr2f2 (nuclear receptor subfamily 2, group F, member 2)
- Rarres2 (retinoic acid receptor responder (tazarotene induced) 2)
- Cyp11b2 (cytochrome P450, family 11, subfamily b, polypeptide 2)
- Nr3c2 (nuclear receptor subfamily 3, group C, member 2)
- Ptpn1 (protein tyrosine phosphatase, non-receptor type 1)
- Wnk1 (WNK lysine deficient protein kinase 1)
- Avp (arginine vasopressin)
